MP_ABNORMAL_PULMONARY_PRESSURE
Mus musculus, MSigDB 2026.2.Mm, Mammalian Phenotype Ontology

altered tension of the blood within the pulmonary arteries

Exact source: MP:0003547

Members (17):
Bmpr2, Cav1, Ace2, Nol3, Vip, Atp13a3, Ada, Cavin1, Nppa, Vegfb, Vhl, Adora2a, Erg, Aplnr, Nos3, S100a1, Lmna
